planus
Homo sapiens, Harmonizome dataset GeneRIF Biological Term Annotations

Set type: biological term
Association: gene-biological term associations from literature-supported statements describing functions of genes
Measurement: association by literature curation

Genes (79):
ABCG2 ALDH1A1 BAX BCL2 CASP3 CCL5 CCND1 CCR5 CD14 CD27 CD274 CD38 CD44 CDK4 CDKN2A CIITA CKS1B CXCL10 CXCL8 CXCR3 CYP2D6 DDIT4 DEFB103B DEFB4A DNMT1
DNMT3B EGFR FAS FASLG FOXP3 GZMB HIF1A HLA-DRB1 ICAM1 IDO1 IFNG IL10 IL18 IL1B IL4 IL6 JUN KRT10 KRT13 KRT14 KRT19 MBL2 MIR146A MIR155 MMP14
MMP2 MMP3 MMP9 NGF NGFR NTRK1 PCNA PDCD1 PDPN RELA SDC1 SLC26A4 SMAD7 SPP1 TAC1 TACR1 TGFB1 TGFBR1 TGFBR2 TIMP2 TLR2 TLR4 TLR9 TNF TNFRSF1B
TOP2A TP53 TRAF2 VEGFA
